# PD181428

Organism: Homo sapiens
Source: Probes & Drugs

Targets (16):
- GABRB3 (gamma-aminobutyric acid type A receptor subunit beta3): biochemical pActivity 6.0; cellular pActivity 6.0
- GABRG1 (gamma-aminobutyric acid type A receptor subunit gamma1): biochemical pActivity 7.03
- GABRE (gamma-aminobutyric acid type A receptor subunit epsilon): biochemical pActivity 7.03
- GABRG3 (gamma-aminobutyric acid type A receptor subunit gamma3): biochemical pActivity 7.03
- GABRQ (gamma-aminobutyric acid type A receptor subunit theta): biochemical pActivity 7.03
- GABRA3 (gamma-aminobutyric acid type A receptor subunit alpha3): biochemical pActivity 7.03
- GABRA4 (gamma-aminobutyric acid type A receptor subunit alpha4): biochemical pActivity 7.03
- GABRB1 (gamma-aminobutyric acid type A receptor subunit beta1): biochemical pActivity 7.03
- GABRD (gamma-aminobutyric acid type A receptor subunit delta): biochemical pActivity 7.03
- GABRA6 (gamma-aminobutyric acid type A receptor subunit alpha6): biochemical pActivity 7.03
- GABRP (gamma-aminobutyric acid type A receptor subunit pi): biochemical pActivity 7.03
- GABRA2 (gamma-aminobutyric acid type A receptor subunit alpha2): biochemical pActivity 7.03
- GABRA1 (gamma-aminobutyric acid type A receptor subunit alpha1): biochemical pActivity 7.03
- GABRB2 (gamma-aminobutyric acid type A receptor subunit beta2): biochemical pActivity 7.03
- GABRA5 (gamma-aminobutyric acid type A receptor subunit alpha5): biochemical pActivity 6.0; cellular pActivity 6.0
- GABRG2 (gamma-aminobutyric acid type A receptor subunit gamma2): biochemical pActivity 6.0; cellular pActivity 6.0
